Organism: Homo sapiens
Source: Harmonizome dataset CCLE Cell Line Gene Expression Profiles
Set type: cell line
Association: gene-cell line associations by differential expression of gene across cell lines
Measurement: gene expression by microarray

High expression (230):
HEPH, ANP32CP, RNF126, HOXB8, EBP, PRICKLE3, SAMD5, CLDN3, SLC8B1, STYXL2, PKP2, GORASP1, B4GALNT3, MAPKAPK5, POF1B, KRT20, PLEKHG6, SAPCD2, SLC12A2, RBM3, GUCY2C, BSG, LONRF3, EGFLAM-AS2, MYD88,
NOP2, RPA4, OVOL1, CBLC, GARIN3, ACAA1, CSTF2, MLEC, ZNF75D, TRAF2, ST14, MISP, NAPEPLD, APEX2, FFAR4, CLDN4, ACVR1B, ZNF600, SLCO1B3, MAPRE3, GAN, TMEM259, ARAF, PHLDA2, AKAP14,
DTX2, FAM199X, MUC12, CAPN15, MUC13, SLC22A13, CDH17, EPB41L2, AKAP1, MYO15B, SLC35A2, TNRC18, SH3RF2, CHDH, MLXIP, PLBD1, TSPAN8, TMEM250, PKP3, INPP5E, ZXDB, COX5A, MST1R, ENTPD5, RDH13,
LOC730102, LPCAT3, C3orf85, PHRF1, HOXB9, TROAP, LRRC19, AGPAT2, GUCA2A, LOC100506431, ABCA2, SLC6A20, TBL3, CGN, SLC25A39, CMAS, GRIN2D, HHLA2, CDX2, TMEM41A, CABP1, XIAP, VIL1, ANKS4B, SLC35A3,
FGFR4, TMT1B, KRTAP4-12, IL17RB, ABCB7, MAGT1, SMAGP, PCSK9, M6PR, LTBR, EIF3B, ITGA9, KCNV1, USH1C, ZNF621, PHLPP2, MMP7, LINC00543, NOTCH1, CLDN2, GPR15LG, ASB9, ANAPC2, HMGCS2, LGR5,
SLC25A43, EPHA1, ZMYND19, MUC3A, GLYCTK, CDK16, OAS3, ARRDC1, KCTD13, HOXB7, AMER1, TBC1D12, ATP10B, ABRACL, ZC3H12B, SLC41A2, DEFA6, HOXA6, FHIP1B, ZDHHC24, ADIPOR2, SLC39A2, IQCE, BATF2, CLN3,
SLC67A2, RPS6KA4, PPP1R12C, RPP25, PRELID2, RBM41, CLCN2, NOXA1, CYP2B6, NCLN, CDC34, KRTAP3-1, BTNL8, TMEM54, XYLB, IHH, DPPA5, GPA33, NRARP, KCNG3, ORAI1, RNF126P1, AMMECR1, TELO2, NSDHL,
ZBTB7A, SFMBT1, SUV39H1, LSG1, PNLIPRP2, CASK, ZNF81, DNAJC2, EPS8L3, OTUD5, CFTR, RASSF7, HOTTIP, PPP1R14D, SLC35C1, POR, FCSK, FABP1, RAB21, SGK2, GPKOW, IL17C, TGM6, HTR3B, RNF43,
FAAH2, CAMSAP3, PRSS8, GLOD5, TRABD2A, PEX5, CDHR5, NDUFA9, GET4, SNX31, PGRMC1, ALG10, WBP11, API5, IFNL1, LOC100506125, INTS1, C6orf136, CXCL11, PILRB, LSR, SPIN3, CEACAM5, PUS1, RAB35,
TMED6, NOPCHAP1, LRATD1, SLC29A2, EXOG

Low expression (161):
SUMF1, SETMAR, HDLBP, GNPDA2, STAU2, PPP1R7, TMEM107, DUSP28, MTERF4, GRIA4, TBC1D5, TNKS, CUEDC2, BBIP1, WDR54, THUMPD3, TRIM23, WDR7, SMU1, TRPM8, SCGB2B2, STK25, PCDHB4, FMO3, THAP1,
MPPED2, UBE2W, ASAP3, C22orf39, STMN1, KLHL12, KIAA0825, SMAD2, OCEL1, HDHD2, ARB2A, B3GALT2, ARMCX3, MTFR1L, PRMT2, YPEL5, NARS1, NAT14, ARHGAP10, NME7, CYP7A1, RANGRF, TRAF3IP3, WDR26, RCBTB2,
CHMP4A, TMEM35A, PRKAR1A, SGTB, CCDC127, SENP7, LOC283693, PLGRKT, SLC35A5, SLC9D1, DPH3, DMAC2, KDSR, DPEP2, EVL, DTYMK, RFC1, COPS9, MNS1, RABAC1, GABARAPL2, PSIP1, ZNF785, RGS19, TMX3,
GGNBP2, SSBP2, RAB2A, CLASP1, APPBP2, CNOT6L, DNAJC8, OSCP1, ALKAL2, TBC1D19, LOC440434, GAGE1, AKR1D1, ECM2, ARMC9, MAB21L2, PPFIA4, RPL13, IQUB, ZNF208, UBE2U, ATXN10, ELOC, HAUS6, SEPTIN2,
LPCAT1, C2orf76, WDR70, KLHL2, IFNA16, TIPRL, STXBP1, SPOPL, TTC33, SPINK13, LINC00477, SH3BGR, FADS2, LINC00471, C18orf54, LANCL1, TMEM167A, MT4, LOC100506548, SCAMP1, MMP12, NEK1, RANBP6, NR3C1, MGC15705,
BBS9, SH3GL2, RRAGA, CCDC30, LEPR, ATG4B, CYP24A1, RAB29, CTIF, FXR1, SEC31A, AGBL5, MIB1, ITK, COPS5, IFT20, SERPINB11, WDPCP, RGS8, LINC01963, ELF2, FZD10, RIMOC1, C2orf81, PTAR1,
RAB3GAP1, CCDC88A, ACYP2, MORN3, RAB12, CEP63, UNC45B, RCAN2, DNAJC18, EHD3, RAD1

Gene list: T84
